Phenotype: optic cup
Organism: Danio rerio
Source: ZFIN single-gene phenotypes, by affected structure or process
Aspect: zebrafish anatomy
Multi-tissue structure that is comprised of neural and non-neural epithelial layers which will form the retina and retinal pigmented epithelium of the mature eye.
Identifier: ZFA:0001202
Synonyms: eye cup
Parent terms: is a anatomical entity; is a multi-tissue structure; part of immature eye
Child terms with annotated genes: presumptive retinal pigmented epithelium (3); presumptive neural retina (12); optic fissure (48)

Genes whose perturbation gives this phenotype (50):
- hars (histidyl-tRNA synthetase): (apoptotic process increased occurrence) TL + MO1-hars ZDB-PUB-190528-33; (increased distribution) TL + MO1-hars ZDB-PUB-190528-33; (increased amount) TL + MO1-hars ZDB-PUB-190528-33
- adamts16 (ADAM metallopeptidase with thrombospondin type 1 motif, 16): (apoptotic process increased occurrence) AB + MO1-adamts16 ZDB-PUB-180407-9; (cell population proliferation decreased rate) AB + MO2-adamts16 ZDB-PUB-180407-9; (basement membrane morphology) AB + MO2-adamts16 ZDB-PUB-180407-9; 3 more
- fat1a (FAT atypical cadherin 1a): (retinal pigmented epithelium disorganized) WT + CRISPR1-fat1a ZDB-PUB-190314-6
- hif1ab (hypoxia inducible factor 1 subunit alpha b): (increased amount) js12Tg + MO3-hif1ab ZDB-PUB-151219-3
- slbp (stem-loop histone mRNA binding protein): (axon misrouted) slbp<rw440/rw440> ZDB-PUB-140812-8
- lama1 (laminin subunit alpha 1): (disorganized) lama1<uw1/uw1> ZDB-PUB-200221-43; (cell shape) lama1<uw1/uw1> ZDB-PUB-200221-43; (cell orientation optic cup) lama1<uw1/uw1> ZDB-PUB-200221-43; 5 more
- pdgfra (platelet-derived growth factor receptor, alpha polypeptide): (absent) pdgfra<smh1300Gt/smh1300Gt> (TU) ZDB-PUB-170209-18
- wdr12 (WD repeat domain 12): (decreased size) AB/TU + CRISPR1-wdr12 + CRISPR2-wdr12 ZDB-PUB-210625-3
- cdh2 (cadherin 2, type 1, N-cadherin (neuronal)): (neuron decreased amount) cdh2<rw707/rw707>; rw021Tg ZDB-PUB-100408-18
- rerea (arginine-glutamic acid dipeptide (RE) repeats a): (ventral region mislocalised) rerea<tb210/tb210> (AB/TL) ZDB-PUB-221229-4; (dorsal region increased distribution) rerea<tb210/tb210> (AB/TL) ZDB-PUB-221229-4; (ventral region decreased amount) rerea<tb210/tb210> (AB/TL) ZDB-PUB-221229-4
- gdf6a (growth differentiation factor 6a): (increased amount) gdf6a<u768/u768> ZDB-PUB-160220-6; (increased amount) gdf6a<u768/u768>; rw021Tg ZDB-PUB-160220-6; (increased amount) gdf6a<u900/u900> ZDB-PUB-160220-6; 1 more
- crb2a (crumbs cell polarity complex component 2a): (absent) crb2a<m289/m289> ZDB-PUB-140513-490
- utp4 (UTP4 small subunit processome component): (decreased size) AB/TU + CRISPR1-utp4 + CRISPR2-utp4 ZDB-PUB-210625-3
- sema6ca (sema domain, transmembrane domain (TM), and cytoplasmic domain, (semaphorin) 6Ca): (cell motility involved in camera-type eye morphogenesis decreased linear velocity) sema6ca<ca302/ca302>; mw68Tg ZDB-PUB-210407-56; (postero-lateral region spatial pattern) sema6ca<ca302/ca302> (TL) ZDB-PUB-210407-56; (postero-lateral region decreased distribution) sema6ca<ca302/ca302> (TL) ZDB-PUB-210407-56; 8 more
- mif (macrophage migration inhibitory factor): (decreased size) AB/TU + CRISPR1-mif + CRISPR2-mif ZDB-PUB-210625-3
- foxd3 (forkhead box D3): (anatomical region has fewer parts of type neural crest cell) foxd3<zdf10/zdf10>; vu234Tg; z200Tg ZDB-PUB-200129-9
- fbxo5 (F-box protein 5): (hypoplastic) fbxo5<x1/x1> ZDB-PUB-130514-1
- paf1 (PAF1 homolog, Paf1/RNA polymerase II complex component): (anatomical region has fewer parts of type neural crest cell) paf1<z24/z24>; vu234Tg; z200Tg ZDB-PUB-200129-9
- mib1 (MIB E3 ubiquitin protein ligase 1): (has fewer parts of type radial glial cell) mib1<ta52b/ta52b> ZDB-PUB-970210-17
- ptch2 (patched 2): (cell migration process quality) ptch2<tc294z/tc294z> ZDB-PUB-181020-5; (increased distribution) ptch2<tc294z/tc294z> ZDB-PUB-181020-5; (increased amount) ptch2<tc294z/tc294z> ZDB-PUB-181020-5
- arl6ip1 (ARL6 interacting reticulophagy regulator 1): (decreased size) AB + MO1-arl6ip1 ZDB-PUB-090105-14
- smad6b (SMAD family member 6b): (decreased size) AB/TU + CRISPR3-smad6b + CRISPR4-smad6b ZDB-PUB-210625-3
- hdac8 (histone deacetylase 8): (apoptotic process increased process quality) AB + MO3-hdac8 ZDB-PUB-180922-8
- atxn7 (ataxin 7): (ventral region increased distribution) AB + MO1-atxn7 ZDB-PUB-181118-11; (unfused from optic cup) AB + CRISPR1-atxn7 ZDB-PUB-181118-11; (unfused from optic cup) AB + MO1-atxn7 ZDB-PUB-181118-11
- cyp26b1 (cytochrome P450 family 26 subfamily B member 1): (decreased size) WT + MO3-cyp26b1 ZDB-PUB-070711-40
- fgfr4 (fibroblast growth factor receptor 4): (morphology) WT + MO1-fgfr4 ZDB-PUB-071227-2; (morphology) WT + MO2-fgfr4 ZDB-PUB-071227-2
- supt5h (SPT5 homolog, DSIF elongation factor subunit): (morphology) supt5h<sk8/sk8> ZDB-PUB-081105-15
- pals1a (protein associated with LIN7 1, MAGUK p55 family member a): (neuron decreased amount) pals1a<rw464/rw464>; rw021Tg/rw021Tg ZDB-PUB-100408-18
- sema6a (sema domain, transmembrane domain (TM), and cytoplasmic domain, (semaphorin) 6A): (cell population proliferation decreased occurrence) zf460Tg + MO1-sema6a ZDB-PUB-170426-4
- rb1cc1 (RB1-inducible coiled-coil 1): (autophagy decreased frequency) rb1cc1<jt1/jt1> ZDB-PUB-161108-6
- neurod4 (neuronal differentiation 4): (decreased size) AB/TU + CRISPR10-neurod4 + CRISPR9-neurod4 ZDB-PUB-210625-3
- plxna2 (plexin A2): (cell population proliferation decreased occurrence) zf460Tg + MO1-plxna2 ZDB-PUB-170426-4
- pax2a (paired box 2a): (physical object quality) pax2a<tu29a/tu29a> ZDB-PUB-980916-4
- hmx1 (H6 family homeobox 1): (apoptotic process increased occurrence) WT + MO1-hmx1 ZDB-PUB-121019-32
- zic1 (zic family member 1 (odd-paired homolog, Drosophila)): (physical object quality) WT + MO4-zic1 ZDB-PUB-090622-3
- nop58 (NOP58 ribonucleoprotein homolog (yeast)): (decreased size) AB/TU + CRISPR1-nop58 + CRISPR2-nop58 ZDB-PUB-210625-3
- tfap2a (transcription factor AP-2 alpha): (anatomical region has fewer parts of type neural crest cell) tfap2a<ts213/ts213>; vu234Tg; z200Tg ZDB-PUB-200129-9
- nr0b1 (nuclear receptor subfamily 0, group B, member 1): (prominent) WT + MO1-nr0b1 ZDB-PUB-060724-6
- slc16a2 (solute carrier family 16 member 2): (decreased amount) AB + MO5-slc16a2 ZDB-PUB-171204-35
- meis1b (Meis homeobox 1 b): (wholly ventralized) AB + MO1-meis1b ZDB-PUB-100910-18
- nr2f1a (nuclear receptor subfamily 2, group F, member 1a): (decreased amount) nr2f1a<sud21/sud21> ZDB-PUB-240124-11; (ventral side decreased amount) nr2f1a<sud21/sud21> ZDB-PUB-240124-11
- fzd5 (frizzled class receptor 5): (increased amount) w25Tg + MO3-fzd5 ZDB-PUB-160226-12
- fgf8a (fibroblast growth factor 8a): (physical object quality) fgf8a<ti282a/ti282a> ZDB-PUB-091023-37
- plxna1a (plexin A1a): (ventral region spatial pattern) TL + MO1-plxna1a ZDB-PUB-210407-56; (postero-lateral region decreased distribution) TL + MO1-plxna1a ZDB-PUB-210407-56; (postero-lateral region spatial pattern) TL + MO1-plxna1a ZDB-PUB-210407-56
- vsx2 (visual system homeobox 2): (decreased amount) upo325Tg + MO5-vsx2 ZDB-PUB-150513-12; (decreased amount) upo325Tg + MO6-vsx2 ZDB-PUB-150513-12
- obscnb (obscurin, cytoskeletal calmodulin and titin-interacting RhoGEF b): (morphology) WT + MO3-obscnb + MO4-obscnb ZDB-PUB-091204-19
- fzd8a (frizzled class receptor 8a): (mislocalised) fzd8a<sdu7/sdu7> ZDB-PUB-180609-9; (increased distribution) fzd8a<sdu7/sdu7> ZDB-PUB-180609-9
- mcm2 (minichromosome maintenance complex component 2): (decreased size) AB/TU + CRISPR1-mcm2 + CRISPR2-mcm2 ZDB-PUB-210625-3
- tcf12 (transcription factor 12): (decreased size) AB/TU + CRISPR2-tcf12 + CRISPR3-tcf12 ZDB-PUB-210625-3
- mab21l2 (mab-21-like 2): (shape) mab21l2<mw715/mw715> ZDB-PUB-241027-7; (ventral region decreased depth) mab21l2<mw701/mw701> ZDB-PUB-150227-5; (flattened) mab21l2<au10/au10> ZDB-PUB-121130-16; 4 more

Further genes annotated to more specific terms (42):
aldh7a1, ank3a, aph1b, aus, banp, bcl6aa, bmpr1ba, bmpr1bb, cdon, cetn4, chsy1, cyp1b1, dzip1, eftud2, emx2, epha2b, esf1, fgf19, flrt2, foxc1a, gdf3, hdac1, hspa8, lamb1a, lmo2,
lrrk2, ntn1a, ofd1, pdgfab, pitx2, psen1, psenen, rab18b, rarga, rax, rnf152, smoc1, stra6, tln1, zic2a, znf503, znf703
